microRNA set: ABC-type vitamin B12 transporter activity (GO:0015420)
Species: Mus musculus
Database: miEAA, GO Annotations indirect mature

microRNAs (8):
mmu-miR-3085-3p mmu-miR-129-2-3p mmu-miR-15a-5p mmu-miR-129-1-3p mmu-miR-3087-3p mmu-miR-3064-5p mmu-miR-1896 mmu-miR-3470b
